Organism: Mus musculus
Source: Rat Genome Database disease ontology annotations
Evidence codes: IAGP association of genotype and phenotype; ISO sequence orthology

Genes annotated directly (1):
- Cln8 (CLN8 transmembrane ER and ERGIC protein): IAGP from MouseDO; ISO from CTD; ISO from OMIM; 1 more

Disease: neuronal ceroid lipofuscinosis 8
A neuronal ceroid lipofuscinosis that is characterized by a late infantile onset of symptoms (seizures or motor impairment followed by mental regression, myoclonus, speech impairment, loss of vision, and personality disorders) and a mixed combination of 'granular,' 'curvilinear,' and 'fingerprint' profile lipopigment patterns and has material basis in homozygous or compound heterozygous mutation in the CLN8 gene on chromosome 8p23.
Identifier: DOID:0110723
Synonyms: CLN8
Parent terms: is a autosomal recessive disease; is a neuronal ceroid lipofuscinosis
